# nuclear stress granule

Organism: Homo sapiens
Source: Gene Ontology annotations
Aspect: cellular component
Evidence codes: IDA direct assay; IEA electronic annotation; IMP mutant phenotype

A dense aggregation in the nucleus composed of proteins and RNAs that appear when the cell is under stress.

Genes annotated directly (8):
- SYMPK (symplekin scaffold protein): located in, IDA PMID:14707147
- RBFOX1 (RNA binding fox-1 homolog 1): is active in, IDA PMID:29358748
- EIF4A1 (eukaryotic translation initiation factor 4A1): located in, IDA PMID:20156963
- HSF1 (heat shock transcription factor 1): located in, IDA PMID:10359787; IDA PMID:10747973; IDA PMID:11514557; IDA PMID:12665592; 2 more
- SUMO1 (small ubiquitin like modifier 1): located in, IDA PMID:11514557
- PKP1 (plakophilin 1): located in, IDA PMID:20156963
- DHX9 (DExH-box helicase 9): located in, IDA PMID:10198287; IMP PMID:24965446
- TIA1 (TIA1 cytotoxic granule associated RNA binding protein): located in, IDA PMID:21984414; IEA

Identifier: GO:0097165
Parent terms: is a nuclear ribonucleoprotein granule
